Organism: Mus musculus
Source: miEAA, miRWalk GO mature

microRNAs (4):
mmu-miR-30e-5p mmu-miR-34b-5p mmu-miR-425-5p mmu-miR-7b-5p

microRNA set: GO0007217 tachykinin receptor signaling pathway
